Relations of Homo sapiens ZSWIM7 in curated interaction databases, through Pathway Commons

ZSWIM7 interacts with APEX1 (BioGRID) [PMID 28986522]; CCT8 (IntAct) [PMID 31665741]; DLG1 (IntAct) [PMID 31665741]; DNAJB1 (IntAct) [PMID 31665741]; ECD (IntAct) [PMID 31665741]; EIF5B (IntAct) [PMID 31665741]; FIGNL1 (IntAct) [PMID 31665741]; H2BC21 (BioGRID) [PMID 21965664]; HAUS6 (IntAct) [PMID 31665741]; HSPA1A (BioGRID) [PMID 33961781]; HSPA1B (BioGRID) [PMID 33961781]; HSPA4 (IntAct) [PMID 31665741]; HSPA5 (BioGRID) [PMID 21965664]; HSPA7 (BioGRID) [PMID 33961781]; HSPA9 (BioGRID) [PMID 21965664]; KIF14 (BioGRID) [PMID 31586073]; NUDCD2 (IntAct) [PMID 31665741]; NUDCD3 (IntAct) [PMID 31665741]; PARP4 (IntAct) [PMID 31665741]; PDS5B (IntAct) [PMID 31665741]; PLA2G10 (IntAct/BioGRID) [PMID 28514442, 33961781]; PSMD2 (IntAct) [PMID 31665741]; RAB33B (BioGRID) [PMID 33961781]; RAC3 (BioGRID) [PMID 33961781]; RAD51D (IntAct/BioGRID/HPRD) [PMID 16710300, 21965664].
ZSWIM7 interacts with RSL24D1 (IntAct) [PMID 31665741]; SPIDR (IntAct/BioGRID) [PMID 31665741, 33961781]; STIP1 (IntAct) [PMID 31665741]; STRAP (IntAct) [PMID 31665741]; SUGT1 (IntAct) [PMID 31665741]; SWSAP1 (IntAct/BioGRID) [PMID 21965664, 25659377, 28514442, 30836272, 31665741, 32296183 and 1 more]; TASOR (IntAct) [PMID 31665741]; TTN (IntAct) [PMID 31665741]; TUFM (BioGRID) [PMID 21965664]; UQCRB (IntAct/BioGRID) [PMID 32296183]; VCPIP1 (IntAct) [PMID 31665741]; XRCC3 (IntAct/BioGRID) [PMID 21965664]; YTHDC1 (BioGRID) [PMID 34048709].
ZSWIM7 is in a complex with PDS5B (IntAct) [PMID 14681455, 21965664, 34253720, 34311385]; SPIDR (IntAct) [PMID 14681455, 21965664, 34253720, 34311385]; SWSAP1 (IntAct) [PMID 14681455, 21965664, 34253720, 34311385].